Organism: Homo sapiens
Source: Harmonizome dataset HMDB Metabolites of Enzymes
Set type: metabolite
Association: protein-metabolite associations by manual literature curation
Measurement: association by literature curation

Genes (34):
APOA1, APOA4, APOA5, APOB, APOC3, APOE, CD36, CEL, CES1, CETP, CPT1A, CPT1B, CPT2, DGAT1, DGAT2, LIPA, LIPC, LIPE, LIPF, LIPG, LPL, MGLL, MOGAT1, MOGAT2, MOGAT3,
MTTP, P4HB, PLB1, PNLIP, PNLIPRP1, PNLIPRP2, PNPLA3, PNPLA4, SLC27A1

Gene list: TG(20:2n6/22:2(13Z,16Z)/22:6(4Z,7Z,10Z,13Z,16Z,19Z))
Link: http://www.hmdb.ca/metabolites/HMDB53535
